microRNA set: negative regulation of necroptotic process (GO:0060546)
Species: Rattus norvegicus
Database: miEAA, GO Annotations indirect mature

microRNAs (1):
- rno-miR-21-5p
